cerebral infarct
Homo sapiens, Harmonizome dataset GAD Gene-Disease Associations

Set type: disease
Association: gene-disease associations curated from genetic association studies
Measurement: genetic association by data aggregation from genome-wide association and other genetic association studies

Genes (9):
- AGTR1 (angiotensin II receptor type 1)
- ACE (angiotensin I converting enzyme)
- SERPINE1 (serpin family E member 1)
- F7 (coagulation factor VII)
- THBD (thrombomodulin)
- PON1 (paraoxonase 1)
- NR3C1 (nuclear receptor subfamily 3 group C member 1)
- PAFAH1B1 (platelet activating factor acetylhydrolase 1b regulatory subunit 1)
- MPO (myeloperoxidase)
